Organism: Homo sapiens
Source: Harmonizome dataset GeneRIF Biological Term Annotations
Set type: biological term
Association: gene-biological term associations from literature-supported statements describing functions of genes
Measurement: association by literature curation

Genes (8):
BMP15, BRCA1, INHA, INHBB, KISS1, LHCGR, MCM9, SHANK3

Set: hypergonadotropic
